microRNA set: Protein methylation
Species: Homo sapiens
Database: miEAA, miRPathDB Reactome mature

microRNAs (10):
- hsa-miR-185-5p
- hsa-miR-186-5p
- hsa-miR-18a-5p
- hsa-miR-196a-5p
- hsa-miR-222-3p
- hsa-miR-296-3p
- hsa-miR-324-3p
- hsa-miR-331-3p
- hsa-miR-361-3p
- hsa-miR-615-3p
